# PMC2713245__F1

Organism: Homo sapiens
Source: Harmonizome dataset PFOCR Pathway Figure Associations 2024
Set type: pathway
Association: protein-pathway associations extracted from figures in published literature
Measurement: association by literature curation

Signal transduction through activin receptors (Pathway Figure Optical Character Recognition, )

Genes (7):
- SMAD6 (SMAD family member 6)
- CTNNB1 (catenin beta 1)
- SMAD7 (SMAD family member 7)
- GDF11 (growth differentiation factor 11)
- SMAD3 (SMAD family member 3)
- SMAD2 (SMAD family member 2)
- SMAD4 (SMAD family member 4)

Study: PMC2713245
Link: https://pfocr.wikipathways.org/figures/PMC2713245__F1.html
